# AMP deaminase activity

Organism: Candida albicans SC5314
Source: Gene Ontology annotations
Aspect: molecular function
Evidence codes: IBA biological aspect of ancestor

Catalysis of the reaction: AMP + H2O = IMP + NH4+.

Genes annotated directly (1):
- CAALFM_C203360WA (AMP deaminase): enables, IBA

Identifier: GO:0003876
Synonyms: adenylate deaminase reaction
Parent terms: is a adenosine-phosphate deaminase activity
